Organism: Sus scrofa
Source: Gene Ontology annotations
Aspect: molecular function
Evidence codes: IBA biological aspect of ancestor; IEA electronic annotation

Genes annotated directly (2):
- HARS2 (histidyl-tRNA synthetase 2, mitochondrial): enables, IEA; IBA
- HARS1 (histidyl-tRNA synthetase 1): enables, IEA; IBA

GO term: histidine-tRNA ligase activity
Catalysis of the reaction: ATP + L-histidine + tRNA(His) = AMP + diphosphate + L-histidyl-tRNA(His).
Identifier: GO:0004821
Synonyms: histidyl-tRNA synthetase activity
Parent terms: is a aminoacyl-tRNA ligase activity
